# Intracellular Membrane-Bounded Organelle (GO:0043231) (part 1 of 2)

Organism: Homo sapiens
Source: Enrichr library GO Cellular Component 2026
Set type: genes annotated to a Gene Ontology cellular component
Resource: http://www.geneontology.org/

Genes (5509):
GMNN, KAT14, PIWIL4, IP6K2, RBBP4, STAT5A, CIMIP2A, RGS10, ZSCAN30, NHERF1, ZNF737, BBX, MMP14, CHEK2, XPC, ANHX, TMCO2, GATA6, UMPS, NEK6, TLE1, BCL2L15, TAF8, COPS2, ZBTB7C,
PALLD, SAP30, CCNA2, SPOCD1, ZNF665, EZH2, ABT1, TCF23, H2BC21, HSD17B3, ZNF165, SCNM1, ZFHX3, NFKBIZ, DDX4, SOX13, ZNF541, SNRPD3, DCLRE1A, HDAC6, ASCC3, SF3B3, TFEC, HYLS1, FGF11,
ZNF25, EGLN3, TIPARP, RFX5, FIGNL2, DDIAS, TSLIG2, ZNF790, ZNF787, THOC7, ELF2, LBX1, LRRFIP1, HSF4, EBF1, SEMG1, TP53, FOXI1, HBP1, GTF2E1, TIA1, TRPS1, ALX4, SF3B4, ANKRD2,
MN1, ATP2B4, GDAP1, ZNF195, KLK3, ABCA10, ZNF830, DNAJB7, BRD8, TBX2, TCEANC2, MAB21L2, TAF7, MARCHF7, MBD3L2B, SPZ1, RPL22, TRAF4, TBPL2, TCEA1, MAP3K7CL, NFYA, ZNHIT6, AIRIM, TTBK2,
MAP1S, ZNF75D, NSMF, ZNF597, FHL5, LMNA, TENT4A, KLF18, ATAD5, NAT10, ATOH1, TLE3, PTK6, DNMT3A, EIF2S3, SFPQ, VSX1, PSMD14, MAGEE2, ORC2, PARP11, CUL1, ZNF710, AKAP9, ZNF442,
TSPY2, C2CD2, CT45A1, CMYA5, PKNOX1, IPO4, ZKSCAN4, ESRP1, SVEP1, DDX54, NR2E1, EGLN2, RBM10, ERCC2, CYP2C19, HNRNPAB, DLG1, NR2C2, HERC2, MAGEB17, ITK, DAZAP2, NANOGP8, RNF126, TPX2,
HIPK3, KLHDC2, FOXN1, CCNB2, LEF1, ZNF580, CPSF7, ARID5B, ING3, OAS2, FUNDC2, MEMO1, GOLGA8K, DDIT3, DCAF1, ACADS, KRT4, GOLGA6D, PHB1, EML3, BUD23, FTMT, UHRF2, GPS2, HNRNPLL,
POLR1D, ZBED1, KNTC1, TAF5L, RNF4, MAGED2, FZR1, ZNF326, ABITRAM, YWHAE, PSMB7, JMY, NUP42, TERF2IP, MAU2, MAGEA1, MMS22L, EMG1, ABCA6, FAM107A, USP40, MAGEB2, CDK7, ALYREF, ELK3,
RPA2, MED11, TECR, IRS1, ERICH6, KAT6B, POLB, TCERG1L, MRNIP, ZNF182, ADAM19, BRF1, ANP32A, YTHDC1, ZFX, PCBP3, PUS7L, STN1, USP29, RELB, CENPO, H4C7, NAP1L1, NDUFAF3, USP17L5,
RNF25, MYBL2, RFC4, UBE2S, ZGLP1, HIPK1, ATP2B3, CENPF, GOLGA8B, MAX, GTF2F2, GNL3, TKFC, USP26, FOXK2, MTCH2, COPS8, SNCA, AQP9, THOC5, TLX3, ZNF347, MAGEA11, ILF2, DDX11,
PKP3, RSPH1, DPF2, UBE2V1, IZUMO4, H3-7, TPRKB, GTPBP4, GMCL1, GTF2H2, ZNF324, CELF6, TERF1, PRKACA, CSNK1G3, ZNF268, ZNF627, ETV5, DMTF1, UHMK1, SCAF4, TBX10, AZIN2, INPP5K, SLC52A3,
ZNF239, RNASEH1, PARP12, WDR20, IRAK1, C9orf78, DNPEP, KHDRBS2, ANKRD11, ZKSCAN3, FEM1B, TDRD9, LDB1, DCTPP1, MORC2, LAS1L, TSHZ1, EIF2S2, SUMO4, CREBZF, KDM3A, PKP1, ZNF468, ZBTB47, MYBL1,
PSMA6, AKAP8L, MAGEF1, ZMIZ2, ZNF17, ZBTB41, STIP1, ZNF660, SWAP70, BRCC3, CLIC3, PPP1R16B, TRMT10B, RPL30, EIF2AK2, CDKN2A, IGHMBP2, ZC3HC1, MAGEA8, STK11, YBX1, XPO1, CNOT2, ZNF396, ZNF217,
SCMH1, HOXA9, NCDN, KRT15, KDM4D, FNDC8, AP5Z1, AHRR, SMAD9, GLRA1, AKAP4, DPPA2, CDKN2C, DACH1, NFIC, ZNF670, LATS1, PRKAA1, CHAMP1, ZSCAN23, TCP10L, TBP, POLR1C, TARBP1, LCORL,
SLF1, NCBP1, ZNF552, REXO1, USP17L2, SAFB2, MAT2B, PNRC1, CHD4, HOXA13, PITHD1, GATA2, CENPK, USP18, PLAAT1, AKIRIN1, ZC3H3, KAT8, TFDP3, MEAK7, UBD, ELF3, PPCS, NXT1, SLC25A10,
PPIH, LIN9, SCML2, FOS, TRIM69, RBM45, UBOX5, ZNF8, MAZ, PRR7, ATN1, CHD5, ATF6B, MBD5, ONECUT1, EIF1, STK33, TNPO2, MYOG, FOXD2, HOMEZ, NEDD8, RPS25, KAT7, KLF11,
UBE2L6, FOXS1, PTGES3, AQP1, THRSP, RALGDS, TSBP1, PCGF2, CTSL, DPPA3, EPC1, IRF6, CCNJL, TOP1, IKBKE, GAPDHS, HMGB2, MYT1L, CHML, MAEA, LHX5, TUBB2A, POLR1H, USP9Y, TRAF6,
DTL, IL37, UBE2J1, HNF1A, PARD6G, CTNNBL1, GPATCH2L, APEX2, H2AZ1, HOXC5, MAGEA2, NKRF, NFKBIL1, BRD3, NPM1, ZNF700, ZNF705G, GSN, RBP7, NR1H2, SOX14, ZFP3, VPS25, DDX41, ZNF439,
KHDC3L, ZNF729, AEBP2, ZNF836, NOVA1, ADAR, GOT1, EID2B, FGF14, HOXA1, AKR1C3, GPRASP1, WDR62, TRIM26, ZNF408, PLCG2, SUPT3H, DDX49, HDAC5, SBNO2, ZPBP2, DRG1, SRRM1, ZNF410, ZNF589,
DMRTC2, TBX22, EEF1B2, PARD6A, ARID3A, FBXL17, VRK2, FANK1, NFKB2, BRIP1, TRIM28, UBE2Q1, TRIP13, H2BW1, RPL36AL, MSANTD4, BKGD, DBF4B, DTNBP1, NCOA3, DDX51, G2E3, PCGF3, SAE1, NR2C1,
DES, TMED10, TIPIN, PAF1, STH, DNAJC9, AURKB, HDAC9, CTNND1, MCM6, TNKS2, RCAN1, BACH1, TPI1, INTS14, PDXDC1, SPIC, PARD6B, POLR2M, STAMBP, KATNBL1, SBDS, ZNF519, ECPAS, ANKRA2,
DGKZ, CDK11B, SNRPF, PPP6R1, UBL5, UBE2W, TOX4, ASB10, ZNF37A, METTL1, ZBTB4, HOXC9, RNF112, MYOD1, PTPN23, SMARCD2, PTP4A2, MIDN, PHACTR1, DEK, ANKLE1, TP53BP1, RPL27, PDHA2, DDX1,
ZNG1F, RTRAF, TRPM6, MCOLN1, CLIP2, ZNF559, SMG1, HOXC8, HOXA10, LOXL2, ADIG, DNAJC2, PCF11, AGAP2, ZBP1, PRDM15, CDKN2B, ZBED4, FBXO32, PSMB5, ZNF534, LIN28A, PWWP3A, ZNF888, GTF2A2,
OPTN, MYD88, NEDD4, HNRNPM, ZNF334, TDRP, NUMA1, KIFC1, MYF6, SART1, HLTF, TMEM53, B3GAT3, LAMA5, ITGB1BP1, FAM53B, ZNF845, ANGEL2, WDR70, ZNF782, THOC1, SNAI1, TFAP4, SNRNP40, PRDM8,
EVX2, LATS2, MAPK12, ETV7, CRHBP, FXR2, MBD3, ZNF525, MED22, DUSP12, RPRD1A, FAM120B, APOBEC1, MEOX1, USP12, BCOR, PARP4, SIN3B, NACA, H2AP, APOBEC3F, PSMB9, RGS14, ERO1A, ESCO2,
PUS7, FAM47E, PAGR1, NOVA2, CCNL1, PPP2R5D, PCIF1, PP2D1, UNG, ING4, THAP2, MOB3C, TJP2, HNRNPD, TEX10, JMJD8, ZNF518B, TSPY10, FRK, ZNF99, AGO1, DUSP11, CST11, PMP2, ZNF454,
ZNF416, USP1, TRMT9B, PIERCE1, DRG2, SPANXD, RPA1, FOXA1, ZNF490, FAM53C, CHID1, HEY1, BNIPL, ZBTB33, OAZ3, ZRANB1, RAD21, SAMD1, CRY1, DHX9, UBE2D4, KDM1B, CTNNB1, SRA1, GRAP2,
IFRD1, KBTBD6, FIBP, C2CD4B, CSNK2A3, EMP2, ZNF66, CUL4B, PRPF38A, RHOB, CSNK1G1, ZNF732, HMGN4, TMEM115, INCENP, PLAGL2, RNF113A, DND1, SAC3D1, MVP, ZNF383, RESF1, GCHFR, PTMS, ZNG1E,
CYP1A2, HSD3B1, RAD52, DIDO1, POMP, GPATCH8, NCOR1, PNN, SMARCAD1, ASF1B, MED9, UFD1, POLR3E, GTF2F1, ELP5, UBE2K, VGLL4, SPSB3, MED27, FOXQ1, NVL, DLC1, ZNF208, NSD3, NR1D1,
CLOCK, ILRUN, ZCCHC8, LMX1A, POU3F3, CDC45, SSNA1, RPS6, ZFP36, ERBB4, DMRTC1, ZBED3, PTTG2, DSPP, MATR3, PSMC2, SALL2, HSPA1A, STRA8, PLAA, PHF11, CTNNBIP1, TXNL4A, MICAL3, FIGN,
RPS15, SMC6, ZNF844, PITX1, HSFX3, DPRX, KCNIP3, ZNF562, DPH3, TAF1, CATIP, RNF10, BUB1B, ZNF837, PRKACG, NLRP12, ELF4, NEK3, XPO6, PABPC4L, CNBP, BRMS1, GMEB1, LSM3, XRN1,
IGFN1, CSTB, ZNF629, LHX9, ZNF227, SSX1, PRDM11, POLM, RBM42, TARS3, CAMK1D, CTSG, TCF3, MAGEL2, ZNF20, MAGEA3, SNIP1, ZNF683, RDH10, H2BW2, USP15, ZBTB38, AMMECR1, CLUL1, NPAS1,
RXRB, DAPK3, MSH6, ANXA6, USP17L8, ZBTB22, FANCD2, RPL3, AHR, BANF1, H2AC6, E2F6, POLR3G, NXF3, TSSK2, MSN, CDKN2D, CDK11A, ZSCAN16, RIPPLY2, ARPC1A, HOXB3, MBTD1, TRAPPC2, IP6K3,
ITSN2, SMAD1, TYRP1, AHDC1, CRLF3, RFX7, ID4, MIS18A, CCN5, MSGN1, CDX4, RBBP6, NR1I2, ZNF394, PCBP4, NR0B2, LTC4S, JDP2, SRP14, ZNF671, PIK3CB, MTUS2, CREB3L2, CAMK2A, S100A16,
ZSCAN5B, POLD1, NDRG1, ZBTB10, MCM5, PKN2, TBX6, BRAT1, SERTAD3, ANXA9, GANAB, TLE2, PEBP1, RMP24, SIX3, ZNF184, ZNF728, ZFP1, HSPA2, KRABD4, ZNG1B, POLR3H, MLX, MTF1, ZNF395,
NAA50, GSC, MPO, TUBG1, GRWD1, RAPGEF5, DROSHA, HIRA, HNRNPCL2, SNRK, DIP2B, TCF12, KLF8, SOX4, ZNF226, HOXD1, PTPN12, GSKIP, PSMA4, POLR3D, SKOR2, RSBN1, ZNF225, RIMBP3, RFXANK,
CALB1, PDCD4, IRF4, ZNF557, UBE2I, HMGA1, WNK1, WRN, NEUROD4, MED30, TMEM208, TESK1, POLE, UGP2, MYT1, POLL, ANKRD17, CNOT12, PTP4A1, CLSPN, TRIM8, ZHX1, ZC3H11D, BTBD8, RUNX3,
HDGFL3, PRKCB, RITA1, KATNB1, ISL2, ZNF813, SNRNP27, USP30, DPM1, ZNF438, TCF19, ZNF19, SPIB, MUTYH, GTF3C3, SP110, MORC3, POLR3F, SHOX2, CHD1L, DHRS2, BTBD3, TAF12, ACTL6B, TWIST2,
ZNF620, VCX, MORC1, ACTR6, MEF2B, DNAJB8, OTUD3, ZNF496, COPS7A, SPIN4, TDG, CLK1, XRRA1, ZC3H12A, INTS7, NAP1L3, NABP2, HTT, RAE1, PSMG2, L3MBTL4, TCF7, ZC3H11B, SAMHD1, MANF,
ZNF736, MAPK10, ZXDC, MIER2, NUFIP2, H2BC10, ZFP28, TLX2, PICALM, NMRAL1, MAD2L1BP, STX1B, MTA3, PSMC1, REC8, FLNA, TRIB3, FHL2, SMIM45, DRAP1, PURB, RASSF2, DUSP18, AGO3, SPHK2,
POLH, ZNF558, ZNF280A, MLH3, REXO4, PTPN6, SETD4, CSRNP2, BNC1, NSMCE3, ZC3H13, HSPA6, PROX2, PATL2, HPF1, RPS24, PPIA, GZMA, CSRNP3, HNRNPA2B1, ZNF83, ZNF692, MAGOHB, WARS1, TOB1,
PDX1, ISOC2, NR2F6, ZNF117, TEKT2, PTMA, KDM4C, KRT16, PUS1, ZMIZ1, SLC2A14, LBR, ZNF711, SPI1, SNUPN, CRYAA, CYP3A4, DYNLL1, RCAN2, AGER, CHFR, HSF5, H2AL3, RAB11FIP1, NHLRC1,
PSMD2, ASPM, PHF19, FSBP, MOB1B, JADE3, ZNF260, FOXP3, CYP2F1, FOXE3, PARP1, TMA16, BATF3, LHX2, IGFBP3, POU4F2, POU3F1, NFS1, ANAPC4, BTBD18, TSPY9, CCNB1, STAT5B, ZPR1, PMF1,
MED1, NUDT3, ZNF695, DUSP16, PKN3, ALKBH2, ZNF713, EMX1, TP53RK, RPLP0, ISG20L2, TMEM89, AFG2A, SS18, BAZ2A, DYRK4, POU2AF2, PRDM5, SFRP4, POLR2B, SRCAP, IGF2BP1, CCND3, CDK6, MCRIP1,
FIG4, FAM110A, DNAJC5, ESR1, GPX4, POLA1, NEDD9, ADK, SMURF1, C9orf72, ACTR3, OGT, RORB, EGFR, NAP1L4, SOX1, SOHLH2, POU2F1, E2F4, HNRNPH1, DMD, OSER1, ODF1, ZBTB18, LIMK2,
BCCIP, NCAPG2, PRKAG3, PNO1, H2AB1, CCDC137, SSX3, GAPDH, ZNF75A, SRSF4, BCAS2, FLG2, CBX6, KHDRBS1, MED29, CDC25B, ZNF880, ZNF441, FOXK1, UBE3D, TYRO3, ODAM, USP37, PPARD, PDIK1L,
GATA3, ZNF280C, ESS2, ZNF615, KANSL1, TULP3, MTA2, UBE2E2, CALCOCO2, NRL, TEX264, NKX2-5, CLP1, MAD2L2, PRDX6, MEAF6, DGKI, HSF1, ZNF865, IRF2BP1, ZNF311, DDX10, SGTA, HELLS, PAPOLA,
HMX1, BTBD7, TMSB4X, PSMA2, LBHD1, NFIX, CYP2B6, MIXL1, ARL4A, NT5C1B, DPY19L2, JRK, GEMIN2, POP7, SNRPA1, CREBBP, FYN, UPF3B, WDR11, GCH1, CARD8, RPA4, TLE4, ZNF630, THEMIS2,
ZNF275, PWWP2B, MEPCE, KLF3, CDK2, CELF3, H3-5, VAX2, GADD45A, DSN1, NMNAT1, OVOL2, ZNF263, MED10, UTP18, BRPF3, SDR39U1, ZNRF1, TASOR2, MED16, ZKSCAN2, USP34, ZNF841, ZIC5, ACTN4,
PIK3R1, SOX6, RSF1, DHX8, RBPJ, CRTC2, ZNF74, SYF2, APEX1, PIR, PGBD1, ZNF514, MDN1, ZNF560, ZNF664, IGF2BP2, ZNF750, FOXE1, ETV4, FBXO7, MCRIP2, HES2, TFAP2E, HNRNPCL3, CRNKL1,
AKT1, DCLK3, PRDM4, TXK, H2AC7, KLF13, BCL9L, SUPT5H, CYP2R1, CXXC5, TMPO, BHLHE22, DNAJA3, SPINDOC, MDM4, IK, RBMX2, ERCC3, SSX5, APTX, NF2, RNF8, SSBP3, PGAM2, PYROXD1,
PABPC1, PPP2R5B, RFX8, GAK, DZIP1, CCNDBP1, MCM7, REST, SH3BGRL2, PAPOLG, SIK1, PCBP1, EPCIP, PDZD2, CTC1, RPL15, MBLAC1, SETD7, UBIAD1, RPL10A, ISCU, ZNF319, PBX2, HOXA6, URM1,
ACTL7B, BARHL2, DGUOK, NFE2L2, YAF2, SOX2, CBX3, ATF4, NOBOX, RAD54B, SFMBT1, FSD2, MPHOSPH6, CRABP2, NKX3-2, TLE6, DCAF8, RAD51, ZNF280D, INO80, RPL7, FBH1, SNAPC5, FAM209B, UBA52,
ARPC5, ZNF770, MOB3B, GPBP1, MYO18A, SPDYC, PIBF1, RBM6, CIDEA, VCP, NELFB, CCNF, TFAP2C, NPEPL1, UBE2L5, CHAF1A, MYEF2, ALX1, ZC3H11C, ZNF202, NSG1, POP4, JAK2, ZNF808, RFC1,
POLR2J, DNAJC8, HNRNPA0, USP17L3, MOB2, MT1B, FOXA2, HSPA13, BCL9, VEZF1, PIAS2, MYG1, CYB5B, GZMB, SOX5, LGALS9C, TSPY4, EPOP, INTS10, ZFP36L1, ZNF274, SIX5, CIPC, H2AC4, HHEX,
NFU1, RASSF5, EIF4B, NOX4, NKAPL, MTDH, PRMT9, METTL13, FERMT2, DDX31, GON4L, NEUROD6, CYP2S1, MSH5, MTPN, H2BC26, PSMD4, NFIL3, PSEN1, ACTG1, RAX2, ZNF649, NCAPH2, LIG3, HAT1,
SRRM2, ZNF672, PDS5A, ZNF707, PRDM6, HDAC2, HNF4A, ETV2, CDY2A, SMARCA2, ZNF548, FEV, EHD4, STUB1, PPARGC1A, CEBPD, TP63, ECSIT, NUDT16L1, CYP4A22, HSPA1B, NLK, LBX2, MEIS2, MALT1,
EXOSC10, EGR3, ABCA9, YWHAG, MAP2K1, CGAS, ZNF80, AK9, CTCFL, ZIC3, FOXL1, ZNF141, MED4, CENPT, UFM1, THOC2, PLA2G4A, NAA15, JMJD1C, PAX3, KIF23, EXOSC3, NRF1, DUX4, CENPS,
RYBP, POLR1G, LRRC41, KDM5D, MKI67, KAT6A, BRD9, BRWD3, NBN, CCNO, CASC3, MEN1, H2BC5, THRB, ZBTB20, NKX6-1, ZFC3H1, HNRNPK, POLR3B, TCEANC, VDR, NFATC1, ITPR1, UBE2D1, RFX3,
PRKAG1, ZMYM3, RAG1, ZNF433, KDM4A, OGA, LYZL4, SIX2, FBXW7, IRF3, MAGEB10, TTBK1, ZNF611, ENO1, MKKS, TXN, INTS6, TACSTD2, CCDC82, APOBEC3D, ZNF575, HECA, ZNF577, DUSP1, HSD11B1,
EP300, ZNF112, GATAD2B, SETBP1, INPP4A, FAM241A, AKAP17A, SPDEF, DTX3, UBN1, PPIC, CENPI, KMT5B, DGCR8, ADARB2, ZNF662, PML, PPM1G, RAB3IP, TOB2, MED13, ZNF544, ZNF875, DVL2, IDH3A,
ETV3L, RNF20, ZNF778, NGLY1, H2AB2, SENP6, MKNK2, ZNF585A, ZNF860, DHX16, PANK4, PTBP2, MED18, SLC11A2, YAP1, ANKRD23, NKX6-3, ZNF488, GSX2, ZNF76, PPEF2, PSMD13, MCM3AP, STK36, ZNF586,
PPP2R5C, FGF12, RBM33, CUL5, TAFA2, GPER1, TAF15, CSNK2A2, DCXR, FYRD1, ZNF133, ZNF677, PACRG, HSPB3, NCBP2, CRABP1, SRF, NEXMIF, DNMT1, CACTIN, HDAC11, ARL6IP4, SPHK1, FANCA, ANXA2,
CELF1, CYP4F12, YY2, NIBAN2, POU4F3, GATA5, ASH2L, ID2, HIPK2, CDK13, ASRGL1, TGM2, ISL1, CBFA2T3, ARX, PHIP, IP6K1, PPP6R3, PRKAB1, HNRNPCL4, FOXJ1, OAZ2, C2orf42, ZNF705D, XRCC3,
H2BC17, ZNF678, TIGAR, FOXD1, EYA2, YY1AP1, GBP2, GSX1, BAG1, ITPKB, VPS72, ZUP1, USB1, SUDS3, UBE4B, ZNF789, ANXA1, GLRX2, TGIF1, HACE1, HOXB13, CHD3, PAX2, KLF5, PRKX,
GLIS1, HSP90B1, ABCA13, ZNF614, ARK2C, DLX6, DNTTIP1, ZNF816, CENPU, ZNF738, ZNF420, TRNP1, LIPN, ZNF484, ACIN1, NOTCH1, EAPP, ENC1, TGS1, ONECUT2, CDCA7L, AIF1, RNF138, SPATA31F1, H3-4,
CDK12, PRSS23, SYCP3, KANK1, DNASE1L3, DDX3Y, SSRP1, FAM111B, GOLGA8T, CDIN1, SMAD7, PRICKLE2, MAGEE1, ERCC4, NR6A1, NAA40, ATXN3, TRIM22, CREB3L4, AICDA, ARNT2, DAB2, PKIB, TEF, ZNF772,
BRCA2, SMTNL1, TSR2, FBXO5, TBX21, EFTUD2, RPS18, AP3B2, VSTM2A, CTCF, TIMP3, VRTN, ZNF200, H1-6, MT1E, RPP40, CDK20, CITED2, UBAP2L, SNRPB2, NIF3L1, ATXN7L3, ZNF746, DXO, PTPN22,
MCRS1, PSMB6, ERBIN, PRKN, NME8, PTH1R, PUS3, CDYL, LDHAL6B, EYA1, PIAS1, CDK2AP1, TARBP2, DYNC1I1, BEX2, KCTD19, EIF4A3, ZKSCAN1, BARHL1, FOSL2, INAVA, MGMT, PAWR, ZNF723, SMG6,
CYP4A11, HEYL, CBFA2T2, WEE2, BAZ1B, PPP1R10, ZNF674, TSN, MLH1, TUBB2B, TRIM27, INTS15, HFM1, PRKAG2, PRMT2, SKOR1, CARM1, CREBRF, ZNF570, WAS, ACTR8, HPD, STAP1, POLR2E, RBPJL,
EYA4, VHL, CDX1, SRRM4, MAP3K7, ATE1, ATR, SRFBP1, WDR18, PREB, SYCE3, RHOXF1, MNX1, RPS27L, SPATA24, MAML2, CAND2, EIF2AK3, USP39, ZC3H11A, SNAPC2, ARID4A, S100A7, KDELR2, KLF9,
TRPM7, TDRD3, EXOSC9, CELF4, PHF1, S100P, PEG3, RPS8, UBL4A, CENPX, RPS27A, YLPM1, RARS1, SNU13, SHFL, MAPK11, MAF1, MAGEB4, CETN1, GOLGA8H, SET, ZSCAN12, ATP5PO, HIC2, SSB,
GNL2, CAMTA1, CRAMP1, DNA2, ZNF696, RGS22, KPNA5, SLC49A4, NMD3, DR1, USP3, ZNF343, ZNF28, NFAT5, EPAS1, RBM7, CIAO2B, XBP1, MT3, BAZ1A, CDK3, ACRBP, PHF12, SIRT7, DBF4,
NR1H4, RPRD1B, RANBP9, ZNF554, C11orf98, ZNF384, PAX8, ASCC1, KPNA7, NFE2, TBX19, AFF3, LTO1, ZNF722, ELK1, H4C1, CIC, PDE2A, COPS6, ZNF587B, ALAD, TENM4, ARMC12, TEX55, CALML3,
FOXD4L6, KLF6, RFX2, YBEY, EBF2, TENT5C, ASF1A, HUS1, WDR37, POU2AF3, BCAS3, AKT2, JUN, INIP, HSPH1, SORBS1, NOTCH4, MEIS1, ZNF529, TIGD5, RFXAP, HAPSTR2, CC2D1B, PIWIL2, GOLGA5,
RPL13, RAD23B, CDC25A, ZNF501, ATAD2B, TEAD2, MSL2, ZNF440, E2F1, PPP2R5A, CTBP2, BLMH, INSM1, PRR19, LBH, NOCT, CDC73, GLMP, TAL2, CRISP1, KRT14, MESP2, MCC, CUL2, HOXB8,
HSPA8, H2AC20, STAT1, VSX2, PPP1CC, PCNA, AEN, AURKC, FAM50B, PINK1, NYNRIN, RMP64, RBL2, PRP4K, ZNF16, SLC25A19, PRAG1, SASH3, ZNF136, AAAS, ZNF530, TAF13, RFX6, RBPMS2, PITX3,
MGA, TRERF1, SIX4, FMN2, ZNF398, RPS2, MED12, LPIN1, KIF20A, TP53TG5, MED23, INPP5E, ZNF229, CRTC1, ZEB1, MAGEB16, NHEJ1, ZNF354C, FMR1, PHB2, PTPRN, RALGAPA1, GPATCH1, RIT2, CALCOCO1,
PTGIS, GPR88, NOTO, NTMT1, USP24, PMS1, ATM, SRSF10, DDX25, NANOG, DMAP1, PPP1R11, TYMS, L3MBTL2, ESRRG, SETSIP, H2AZ2, SP3, FOXL2, ACAD9, PARP10, UBE2F, ZEB2, ZNF213, S100A4,
QKI, RBMS1, DCUN1D4, ILK, BMAL2, CDK18, STK3, ZNF524, RPS3A, GTF2E2, EVC2, ARB2A, SNRNP200, MVB12B, FAM193A, EXOSC4, ZNF596, ODF2, ZNF219, KMT2C, CDK5RAP3, STOX1, ZNF780A, MAD2L1, ZFP62,
GK, ZNF215, GOLIM4, ARID3B, BPY2, FUS, DEF6, CALM3, FADS1, CETN2, ZFHX2, PABPC1L2A, SOX15, AMMECR1L, PRDX1, ARID2, ZNF584, USF3, GGNBP2, TP53INP1, NUDT10, TMBIM6, ZNF704, ZNF594, SNRPD2,
PHF6, JPT2, TRAPPC6A, TADA3, RCC1, NPAS2, KHNYN, DDX46, MECP2, CDKL2, CCNI2, ZNF829, RLF, ZNF470, NAP1L2, LGALS3, PAX5, RORA, RPS27, ZNF81, ACTR2, SYMPK, HCFC1, HNRNPH3, ZNF492,
TAF5, NR4A3, METTL16, PURA, ZFP91, CSNK2A1, METTL5, PSMD10, GPN3, GFI1, POLR1B, EIF6, EZH1, SERF2, ARRB2, ZNF77, ANXA10, CYB5R2, IRF9, DUXA, TSHZ2, NEUROG3, SAFB, ZNF783, MPLKIP,
HP1BP3, ZPBP, INTS4, CDAN1, RTCB, USF2, SBNO1, PISD, ZNF583, PGBD5, TNP1, AIFM2, CRCP, DLX5, DHX35, RMI2, DCTN4, CHD7, SRRD, AP2S1, DEPDC1, TAF3, NDN, SMAD3, PTTG1IP,
UBE2NL, USP17L24, SRPK2, UBQLN4, CYP2D7, DUSP4, POLR2D, PAX7, GADD45B, HAND2, ZNF430, ZNF90, SIRT6, ADCY10, HDAC3, DHX33, RBMY1C, ZNF284, FIZ1, CASP2, PWWP2A, MTUS1, PAPOLB, YPEL5, CPNE7,
BNIP1, TET3, RSRC1, RECQL5, RGS12, KIF22, ZNF33A, HMGB4, CDKN1A, RAP1GDS1, YY1, PCNP, UBP1, CUX1, ZNF254, CFTR, ZNF419, TESMIN, PPM1B, GOLGA6A, ZNF451, HES7, RBM46, PRKCD, FOXG1,
OGDH, CPNE1, S100A1, ZNF777, HNRNPA1, IDE, GPS1, SCCPDH, IWS1, PSMA7, CHP2, CREBL2, DMRT1, NHLH2, DET1, RIPK3, NAA20, PNRC2, ABCA4, TSLIG3B, ITPKC, MYPOP, CLIC1, TMEM190, TTK,
ZFP14, DHX38, USP17L13, HNRNPU, PPM1N, NCBP3, DDX17, HSPB8, NF1, MAPKAPK3, SPOP, CNOT7, RUNX2, CCDC86, GTF2IRD2, SP140L, COMMD5, RBBP8, ZNF800, ELAC2, SKIC3, SMNDC1, HES4, HOXC10, DUSP21,
ZHX3, RAD21L1, ASAH1, EMX2, USP17L19, MED31, SPANXB1, OXR1, KDM2B, PTPMT1, ANKRD16, PKNOX2, WAC, FOXN4, SDR16C5, BMP2K, STARD9, SNAI3, ANKRD54, KRT10, HMGN2, ZNF100, SHOX, RGS2, KRT7,
PSMD8, PRPF4, TMEM250, GOLGA8A, SKI, FBXW11, RNF187, PIM1, NDUFAF6, NELFCD, OTUB2, RPS6KA4, SOX30, TIGD3, TSPYL4, SLC30A9, ZNF317, RACGAP1, SPRN, CASP14, CPNE3, APPL1, PHOX2A, MCM4, SMURF2,
ZFP90, REPIN1, HOXD3, HOXB7, HSFX1, CYCS, AP3S1, MAGOH, MSL3, GOLGA6B, RETREG1, INTS3, KMT2B, CCNY, SAP30BP, CDKN3, TUBB3, SNURF, ARIH2, CEBPZ, HIVEP1, NIPBL, FOXD4L4, TRMT112, ZNF232,
PANK1, POGZ, APOBEC2, WWP2, WIZ, RCHY1, GLUL, CD274, KDM6A, NOC2L, HIP1, DGKQ, NLRP1, KLF4, MAP2K2, MSL1, SAMSN1, SYNDIG1, ZNF653, FKTN, SIRT3, NUDT4, FABP1, CCNP, EXOSC8,
SETD6, WHR1, AIPL1, CDK14, UGDH, PDHB, ZNF281, GBX1, LSM4, SOX9, ERFL, DAXX, HMGN1, LYAR, MTF2, TAL1, LTV1, PPP1R13L, JAZF1, CPEB2, ABCA7, RGS7BP, MAFG, NEUROG1, CDC34,
RXRA, ZC3H12C, GLI1, SSX7, RAN, ATF7IP2, BLTP1, FOXJ2, FBXO24, PRPF19, FTH1, CREB3, ZMAT2, EN2, KAT2A, BDP1, NSD1, H2BC11, PRMT6, RAD9B, NR2F2, ZNF460, LENG8, ZNF608, ST18,
DCPS, HES1, ZDHHC20, GGH, ZCCHC18, ZNF675, PRDM9, RBM24, TRAPPC12, ZNF493, GABPA, RABGAP1L, AATF, REEP6, NFKBIA, KARS1, PXK, H3C13, PPP1R13B, PARP14, MSH4, APOBEC3B, ZNF98, ADAP2, USP44,
STRBP, ANKK1, RAX, HEMK2, GTPBP3, FLI1, SPACDR, KIF18A, ZNF506, SENP2, PELP1, U2SURP, DDX56, TRIM52, CDX2, MID1IP1, TFAM, BIVM, CCDC174, CDC27, CALR, TPR, ATOSB, ACBD6, NFKB1,
PSMA1, RPS4Y1, TRIM68, MAGEC2, ALDOA, FANCC, DRC11L, TEKT3, FBXO3, SSUH2, GNB1L, ZBED6, NRDE2, USP25, SMC3, PTTG1, BANF2, VIRMA, RTF1, CARNMT1, OGG1, MAGEC3, RIBC2, RARB, CNOT6L,
G3BP1, NOS2, POU4F1, FH, THAP1, ZNF251, NFYC, CAMK4, CPSF6, TIGD4, ARIH1, MCM10, KRABD5, SP4, BTK, HOXB9, AIFM3, IQGAP1, ZIM3, NSMCE1, HCLS1, SAMD7, PSIP1, HOPX, IRX5,
EIF2AK4, RMI1, ZNF735, ZNF500, ACTL6A, DYRK2, DYRK3, MAGEH1, PITPNA, RHNO1, HNF4G, IPPK, HOXC6, NR5A1, SPRTN, URI1, QTMAN, MEIOB, ZNF878, CT83, ERG, MED15, RNPS1, NACC1, CORO1A,
PARK7, PTEN, ZSCAN9, NPAT, MIER3, CHMP4B, MED7, CCNI, PABPC3, ITGB3, NUCLEOLIN, H2AC1, KLF7, CHCHD2, MXD1, CBX4, CDK17, EEF1A1, RNGTT, CUL4A, HDAC8, MPC2, NLRP3, SNRNP35, ATXN3L,
ISG20, H2BK1, SLC25A42, CCNT1, NCOR2, OTUD5, GBF1, RBPMS, MYCL, AMBRA1, ZKSCAN7, GINS2, RPL37A, ZNF426, RNMT, HRNR, DMRTA1, RGS4, MIPOL1, DCAF7, CDYL2, PHF24, CDK5, ZSCAN5A, PPP2R3B,
EOMES, ZFP57, CCDC59, USP51, BEND2, ZSCAN20, INTS11, ZNF3, PRR11, TSPY1, GJA1, TEX19, UBE2M, ETV3, SSX2, NUPR2, STX16, USP10, UBE2O, HNF1B, JPT1, MEGF8, CAMK2D, HOXB6, BLOC1S2,
BMAL1, SGK1, NUFIP1, PDGFRB, SAV1, FAM193B, ZNF569, WBP4, MED6, PIWIL3, ZNF623, CEBPB, CTPS1, CENPQ, PLK3, ZNF404, CDK19, ZNF43, KLF10, NKAP, ZNF697, NAA10, SERPINB3, KLF17, BRWD1,
PIAS4, ABCA2, HSFX4, GCDH, CLK4, REV1, MED19, RMND5B, ZNF107, GPRASP2, SLC25A5, AMDHD2, NME7, MED8, ZNF540, ANKRD1, CEMP1, ETS2, KPNA2, FLG, DCUN1D3, ESRP2, TSPY3, SPAG8, SETD2,
CCDC124, ANGEL1, TIAL1, MED17, ZNF300, PSMC4, ZNF573, PAGE4, ZNHIT3, SMARCE1, PBX3, NUP37, EPM2A, MMS19, SFN, TMED5, CREB5, TBL1XR1, ZSCAN21, H2BC18, GTF3C2, MBD4, TRIM39, U2AF2, FOXL3,
ZNF345, SLC25A1, XRN2, CWC22, ARMC8, ZFPM2, AQR, DTYMK, POLE3, ACP3, BAG4, ZNF561, ZNF324B, UBE2Z, BAG6, MT1X, PRICKLE1, SNRNP25, KIF11, FLCN, PABIR3, METTL4, TRAPPC6B, ZNF483, RASSF1,
LHX3, DUX1, ASCL2, NAB2, TP73, TSNAX, ABHD14B, HNRNPUL2, TTC3, USP17L17, CDCA7, ZNF619, CCNG2, AXIN1, ELAVL1, POLR2L, PSMB10, DDB2, SPEG, MORC4, SETMAR, NEUROD1, ZNF891, BRMS1L, GARIN3,
SF3B5, NEUROD2, RALYL, PSME3, ADNP2, NOTCH2, ATMIN, ZFP64, TEAD4, TET2, CBX8, BUB1, CLIP4, COIL, ZNF85, ADRA1B, LHX4, ZNF587, ACAD11, CCER1, ZCWPW2, PRMT8, USP17L20, EHMT2, EXOSC1,
INTS12, FOLR1, DDX23, IFRD2, TENT4B, EZHIP, ZNF292, GATAD1, VAMP3, TAF2, PPM1E, LSM6, ZXDB, ZNF322, WRNIP1, NR4A1, OOEP, CASZ1, ZNF684, AARS1, TRO, RABL6, ZNF154, HEY2, PDCD6,
MCM2, UBA3, SPATA33, ESCO1, GON7, CRTC3, SYK, SERTAD2, IRF5, SNRPC, BSN, GCFC2, MYPN, TAF4, PGD, HINFP, ZNF121, ZNF316, GDF15, FOXN2, CTNND2, PAXX, H2BC14, FOXI2, CPHXL2,
UBA6, KLHL31, ZNF768, NEK2, UXT, EXD2, N4BP1, SERTAD1, SERGEF, GTF3C5, DPPA4, BIN1, MBD3L4, ZNF10, SDE2, INTS1, PCGF1, ZSCAN25, FOXJ3, UBAP2, MEIS3, RPS13, NUDT12, WWC1, TUBB
